GO term: oxidoreductase activity, acting on the CH-NH group of donors, NAD or NADP as acceptor
Species: Canis lupus familiaris
Database: Gene Ontology annotations
Description: Catalysis of an oxidation-reduction (redox) reaction in which a CH-NH group acts as a hydrogen or electron donor and reduces NAD or NADP.
Identifier: GO:0016646
Parent terms: is a oxidoreductase activity, acting on the CH-NH group of donors
Child terms with annotated genes: dihydrofolate reductase activity (4); 6,7-dihydropteridine reductase activity (1); methylenetetrahydrofolate dehydrogenase (NAD+) activity (3); methylenetetrahydrofolate dehydrogenase (NADP+) activity (6); methylenetetrahydrofolate reductase [NAD(P)H] activity (1); pyrroline-5-carboxylate reductase activity (4); saccharopine dehydrogenase activity (1); formyltetrahydrofolate dehydrogenase activity (2); delta1-piperideine-2-carboxylate reductase activity (1); thiomorpholine-carboxylate dehydrogenase activity (1); pyrroline-2-carboxylate reductase activity (1); riboflavin reductase [NAD(P)H] activity (1)
Aspect: molecular function
Evidence codes: IEA electronic annotation

Genes annotated directly (2):
- ALDH4A1 (aldehyde dehydrogenase 4 family member A1): enables, IEA
- BLVRB (biliverdin reductase B): enables, IEA

Further genes annotated to more specific terms (20):
ALDH1L1, NOXRED1, DHFR, MTHFD1L, A0A8I3MZN5, MTHFR, A0A5F4C1E3, A0A8I3SBH2, PYCR2, AASS, QDPR, A0A8I3RQM2, PYCR1, MTHFD2, PYCR3, A0A8I3NWY7, ALDH1L2, MTHFD2L, MTHFD1, CRYM
